familial hemophagocytic lymphohistiocytosis 4
Saccharomyces cerevisiae S288C, Alliance of Genome Resources disease annotations

A hemophagocytic lymphohistiocytosis that has material basis in an autosomal recessive mutation of the STX11 gene on chromosome 6q24.2.

Identifier: DOID:0110924
Synonyms: FHL4; HLH4; HPLH4; STX11-RELATED CONDITION
Parent terms: is a autosomal recessive disease; is a Familial Hemophagocytic Lymphohistiocytoses
Evidence codes: IEA electronic annotation

Associated genes (2):
- SSO1 (syntaxin): implicated via orthology, IEA based on STX11 (Hsa), Stx11 (Mmu)
- SSO2 (syntaxin): implicated via orthology, IEA based on Stx11 (Mmu)
